Organism: Candidozyma auris
Source: Gene Ontology annotations
Aspect: biological process
Evidence codes: IEA electronic annotation

Genes annotated directly (2):
- CJI97_001737: acts upstream of or within, IEA
- CJI97_005441: acts upstream of or within, IEA

GO term: snRNA pseudouridine synthesis
The intramolecular conversion of uridine to pseudouridine in an snRNA molecule.
Identifier: GO:0031120
Parent terms: is a pseudouridine synthesis; is a snRNA modification
